# DRGX (dorsal root ganglia homeobox)

Organism: Homo sapiens
Source: ChEA3 tissue library, brain
Content: genes co-expressed with the factor in samples of this tissue

Co-expressed genes (300):
CHRM2, PIEZO2, KCNK18, PIRT, NGFR, FRMD7, PRPH, SCN9A, TCN1, FAM162B, SCN10A, CHST8, MPZ, RASSF5, PRKG1, RET, REEP1, DGKK, P2RX3, PRLH, NEFL, MARCHF11, UBASH3B, NPTX2, TMEM72,
QRFPR, VAT1L, PLXNA4, POU4F3, CBFB, OLFML2A, LANCL3, LMO2, PLEKHD1, NRN1, ISL2, ZAP70, CYGB, KCNA1, BMPER, OR5AO1P, DOK4, AKAP12, MAFA, TBC1D9, TRPV2, PCSK1, WI2-1896O14.1, ODAM, TLX1,
FRMD3, MKX, ZPLD1, UTS2B, UCHL1, PRUNE2, DUSP5P1, MINAR1, HTR1B, PLCXD2, RIMKLA, SNCG, RP11-554D14.4, PPP1R1C, MXRA7, ABLIM3, GPRIN2, EPHA8, OR5AK2, OR2T1, RIMS4, FLYWCH1P1, ANXA6, SCN7A, ACHE,
RP11-632K21.3, PLCG2, SLC17A6, HSPA12A, PCDHAC2, TMEFF2, INA, MAB21L2, PITPNC1, TUBB3, TUBB2A, PRELID3BP6, RPRM, RAB3B, POU4F1, RPS6KA3, SHC4, TRIM2, CHRNB2, STMN2, AHNAK2, RP5-860F19.8, ESYT1, NEFM, ADAM11,
TRIM67, USP5, PCDHAC1, GNG3, MMP15, STEAP3, ELAVL2, SPRY4, RTN4RL1, XKR7, ATP8A2, MARCHF4, RGMB, KIF26B, LPAR3, FGF13, GSK3B, CXCL11, LRRC55, TRPC5, PDE4DIP, EBF1, INSIG1, MANEAL, EEIG2,
CYP1A1, RBMS3, ACLY, CPNE7, SKOR2, L1CAM, TEX2, RTN1, DPYSL3, ST6GAL1, ABCA3, CHRM4, FRY, MTCYBP17, ADGRG5, TBX3, SIGLEC6, SHOX2, KIRREL3, RIMS3, OR11H2, SYT2, FAR2, GPRIN1, AVIL,
RAB6A, TRARG1, TMSB10, KCTD10P1, VAT1, B4GALT5, CARMIL3, ATP13A2, HMX1, CCDC85A, IQCJ-SCHIP1, ENDOD1, KIF3C, LHFPL4, COL15A1, AP2B1, ISL1, MOAP1, TMEM233, ACTR1A, NIPA1, OR4H12P, SARM1, PLD3, JUP,
INPP5F, C1orf216, AL034550.1, ADAM22, GALNT8, FKBP1B, TSPAN17, FABP3, PLLP, HK1, CCKBR, ACSL4, IGLON5, KLC1, NTS, DAPK1, CNST, XPR1, SCN3B, PIP4K2B, MAPT, LARGE1, PCBP4, STMN3, LGI2,
MSC, RTN2, BRINP1, NSG1, LINGO2, GAP43, SLITRK3, BSCL2, CEP170, PCDHA6, RP11-144H23.2, PRDX5, G3BP2, CLCN5, PRSS12, TTC39A, FAM219A, SEMA4F, MTMR9, SIX1, MAPK8IP1, SOCS4, SEMA3C, CYTH3, NTNG2,
MMP10, SEMG2, KLHL14, CPSF1P1, UTS2, MMP24, TMEM229B, SYT4, NRP1, EPB41L1, OR4C15, VSTM2L, RUSC2, PPP2R5B, ATCAY, ALCAM, PRKCE, PARP6, UST, RP3-403A15.5, EPS15, CALB2, TMEM132E, MTMR7, YWHAG,
CAPN1, CRACD, MEIS3P1, ATP9A, RAC3, BASP1, BCL2L1, DCLK1, GNG2, GABRA3, NSG2, RCAN2, EPB41L3, SHC2, ATP6V0A1, UBQLN1, TTC9, HCN1, GPR142, OR2L3, FCHSD1, CNTN2, SCRN1, RP11-810K23.6, RBFOX2,
DCTN1, LNPEP, UHMK1, NR5A2, ETNK2, ELOVL4, ARL8A, TLL1, PTPRN, MAP1LC3A, SERPINE2, DYNC1H1, DOC2B, EIF4G2, XK, SERINC3, LRFN5, TMEM63B, APBB3, RUSC1, YWHAH, TMEM117, OR2K2, GCH1, NECAP1
